Cell type: B cell, Cochlea
Species: Mus musculus
Database: CellMarker 2.0
Cell Ontology: CL:0000236
Papers: A cell-type-specific atlas of the inner ear transcriptional response to acoustic trauma. Cell reports 2021 (PMID 34592158)
Tissue: Cochlea
Condition: normal

Marker genes (1):
- Cd79b (CD79B antigen): experiment (PMID 34592158)
